STROPHANTHIDIN
Homo sapiens, DGIdb

Targets (6):
- GLP1R (glucagon like peptide 1 receptor): DTC
- GMNN (geminin DNA replication inhibitor): DTC
- IDH1 (isocitrate dehydrogenase (NADP(+)) 1): DTC
- NFE2L2 (NFE2 like bZIP transcription factor 2): DTC
- PAX8 (paired box 8): DTC
- SMAD3 (SMAD family member 3): DTC
